Organism: Danio rerio
Source: Gene Ontology annotations
Aspect: biological process
Evidence codes: IEA electronic annotation

Genes annotated directly (3):
- evla (Enah/Vasp-like a): involved in, IEA
- evlb (Enah/Vasp-like b): involved in, IEA
- si:ch211-176g13.8 (si:ch211-176g13.8): involved in, IEA

Further genes annotated to more specific terms (44):
arhgef10 arhgef10la arhgef10lb baiap2a baiap2l1a baiap2l1b baiap2l2b cdc42ep1b cdc42ep4b cdc42ep5 clip1a cracd fhod1 fhod3a fhod3b limk1b mylka nck1b nes obscna pfn1 pfn2b plk4 ppm1f ppp1r35
rbm24a sass6 si:ch73-362m14.4 slain2 spast stil synpo2a synpo2b synpo2lb tesk1a tesk1b thraa thrab ttn.1 vaspb wasf2 wasf3a zgc:109889 zgc:66447

GO term: positive regulation of cytoskeleton organization
Any process that activates or increases the frequency, rate or extent of the formation, arrangement of constituent parts, or disassembly of cytoskeletal structures.
Identifier: GO:0051495
Synonyms: positive regulation of cytoskeleton organisation; up regulation of cytoskeleton organization; up-regulation of cytoskeleton organization; upregulation of cytoskeleton organization
Parent terms: is a positive regulation of organelle organization; is a regulation of cytoskeleton organization
Regulates: positively regulates cytoskeleton organization
Child terms with annotated genes: positive regulation of actin filament depolymerization (1); positive regulation of actin filament polymerization (11); positive regulation of intermediate filament depolymerization (1); positive regulation of microtubule polymerization or depolymerization (4); positive regulation of actin filament bundle assembly (15); positive regulation of centriole replication (4); positive regulation of actin nucleation (4); positive regulation of sarcomere organization (6); positive regulation of mitotic spindle organization (2); positive regulation of spindle assembly (2)
